microRNA set: Chromosome 16
Species: Gallus gallus
Database: miEAA, miRBase Chromosomes precursor

microRNAs (1):
gga-mir-6566
